Organism: Macaca mulatta
Source: Gene Ontology annotations
Aspect: biological process
Evidence codes: IEA electronic annotation

Genes annotated directly: involved in, IEA (4):
- ZNHIT6 (zinc finger HIT-type containing 6)
- PIH1D1 (PIH1 domain containing 1)
- NOP58 (NOP58 ribonucleoprotein)
- FBL (fibrillarin)

GO term: snoRNA localization
Any process in which small nucleolar RNA is transported to, or maintained in, a specific location.
Identifier: GO:0048254
Synonyms: establishment and maintenance of snoRNA localization; small nucleolar RNA localization; snoRNA localisation
Parent terms: is a RNA localization
